Disease: Sudden Cardiac Failure, Infantile
Species: Homo sapiens
Database: Rat Genome Database disease ontology annotations
Identifier: DOID:9003269
Synonyms: SCFI
Parent terms: is a Sudden Cardiac Death
Evidence codes: IAGP association of genotype and phenotype

Genes annotated directly (1):
- PPA2 (inorganic pyrophosphatase 2): IAGP from ClinVar; IAGP from OMIM; IAGP from ClinVar PMID:25741868
